Organism: Homo sapiens
Source: ChEA3 tissue library, lymphatic
Content: genes co-expressed with the factor in samples of this tissue

Co-expressed genes (300):
ACTG2, JPH2, KCNS2, HOXC12, CNN1, MYH11, MYLK, NTRK3, SLC26A10P, PNCK, DAB1, ATP1A2, CSRP1, SPEG, TENT5B, RASL12, DES, CASQ2, TMEM35A, PPP1R12B, PDLIM3, RBM24, IRAG1, NEXN, DNAJB5,
TPM2, HTR2A, FILIP1L, PDZRN4, TRPC4, EDIL3, SLMAP, MYOCD, SORBS1, RAB9B, RPE65, DCAF12L2, CAP2, LMOD1, MYLKP1, APOLD1, TMEM47, OSR2, ATF3, PLN, ADCY5, KLF4, RP11-481H12.1, ACTA2, ADAM33,
HSPB3, PI15, MAOB, ID4, DSTN, KCNMB1, AOC3, PHYHIP, CRYAB, HPSE2, ANGPTL1, DTNA, RPRM, RIPPLY2, RERG, OXGR1, PRELP, BAG2, DOK5, TPM1, MFAP4, CSDC2, SYNPO2, AC092718.1, GNAL,
H1-9P, CCDC3, FILIP1, EGR1, RP11-309L24.6, THBD, HAPLN2, FZD7, DBNDD2, HMGCLL1, GSTA3, PARM1, MSRB3, GASK1A, FMOD, ADGRL3, SCUBE3, FHL1, ITIH5, NR4A1, ACKR3, PALLD, ITGA7, PRKAA2, CFL2,
DMRT3, ADAMTS1, HSPB8, HR, CXCL2, SPARCL1, TUBAL3, RAB23, CFD, TMOD1, PDZRN3, SBSPON, PPP1R14A, SYNM, NTN1, HEY2, GARNL3, PDLIM7, ANO1, CPXM2, TGFB3, NXPH3, TNXB, ECM2, KCNH2,
CPE, SMOC2, RXRG, NPTN, TEAD3, LHFPL6, HSPB7, CLEC3B, ANKRD29, SH3BGR, LGI3, FHL5, ITGA8, RBPMS, KANK2, APCDD1, CPED1, RP11-118D22.3, RND3, ALDH1B1, C1QTNF1, AQP1, PDE5A, TCEAL1, PTGS2,
SGCA, TCEAL4, SELP, SGCD, BCL2L2, MYOC, LMX1A, PLA2G4A, RP11-136C24.3, GLT8D2, SCN3B, SERTAD1, HMCN2, SYNDIG1, FABP3, KLF9, TNMD, CDK15, FXYD1, COL4A6, DPT, MXRA8, CCN3, SOD3, TCEAL3,
EBF2, SGCE, IL33, OGN, MGP, RCAN1, MT1M, RAMP2, TPPP3, HOXC10, PTGIS, CRTAP, HADHAP1, GABRG1, PDK4, AC013461.1, SFRP1, C11orf96, CKMT2, MUSTN1, TNNI3K, GPR17, PGM5, DMPK, FERMT2,
CTSK, SMTN, LEFTY2, LGI4, SLC25A4, LCNL1, PLPP3, PLCB4, PLPPR4, NECAB1, PLA2G5, PLAC9, KRT16P6, DPYSL3, GALNT16, ENTREP1, RTL3, DNAJC18, HSPB2, PYGB, PDGFC, TAMALIN, NFIL3, CCN5, ASB5,
SCN4B, SBDS, TMEM252, TRIB1, MYRFL, COL16A1, ROBO3, RRAD, RAMP3, TTLL7, GAS6, HRC, PODN, SLC1A7, KLF11, SMARCD3, FHL2, NMNAT2, SLIT3, GSN, CASKIN2, NPNT, CDC37L1, MXRA7, SMIM10,
CYP4X1, NDN, SELENOW, NTSR2, SEL1L2, HTR7, CHSY1, SCARA5, ADGRA2, FSTL3, RGS7BP, THBS4, PALM, COPZ2, LNP1, ASPN, RPL17P19, FOXC1, INMT, NRN1, HIGD1AP11, ARHGAP20, GADD45B, GSTM5, OMD,
EDNRA, ANGPTL2, HEPH, BDH2, HTR3C, KCNAB1, HERC2P9, SRF, MRAS, REEP1, MAMDC2, LGALS3, CSRNP1, FBLN7, PCDHB4, RAPGEF4, RCAN2, HRCT1, C1QTNF7, MFAP5, PWWP3B, EFEMP2, DLC1, SGCG, RNF180

Transcription factor: NPAS4 (neuronal PAS domain protein 4)
